# ZER1

Organism: Homo sapiens
Source: miEAA, miRTarBase mature

microRNAs (44):
hsa-miR-3649, hsa-miR-1304-3p, hsa-miR-6788-5p, hsa-miR-1233-5p, hsa-let-7b-5p, hsa-miR-6769b-5p, hsa-miR-374b-5p, hsa-miR-615-3p, hsa-miR-30c-1-3p, hsa-miR-4695-5p, hsa-miR-1277-5p, hsa-miR-661, hsa-miR-5011-5p, hsa-miR-19b-3p, hsa-miR-650, hsa-miR-6769a-5p, hsa-miR-369-3p, hsa-miR-3613-3p, hsa-miR-654-5p, hsa-miR-4779, hsa-miR-631, hsa-miR-492, hsa-miR-4266, hsa-miR-3661, hsa-miR-3612,
hsa-miR-6878-5p, hsa-miR-8085, hsa-miR-4456, hsa-miR-410-3p, hsa-miR-541-3p, hsa-miR-5692b, hsa-miR-6778-5p, hsa-miR-140-3p, hsa-miR-1285-5p, hsa-miR-5692c, hsa-miR-6731-5p, hsa-miR-3692-3p, hsa-miR-335-5p, hsa-miR-331-3p, hsa-miR-374a-5p, hsa-miR-30c-2-3p, hsa-miR-190a-3p, hsa-miR-1827, hsa-miR-92a-2-5p
